Organism: Mus musculus
Source: Alliance of Genome Resources disease annotations
Evidence codes: IEA electronic annotation

Associated genes (1):
- Rps26 (ribosomal protein S26): implicated via orthology, IEA based on RPS26 (Hsa)

Disease: Diamond-Blackfan anemia 10
A Diamond-Blackfan anemia that has material basis in heterozygous mutation in the RPS26 gene on chromosome 12q13.2.
Identifier: DOID:0111888
Synonyms: DBA10; RPS26-RELATED CONDITION; RPS26-related Diamond-Blackfan anemia
Parent terms: is a autosomal dominant disease; is a Diamond-Blackfan anemia
